# larval VUM neuron

Organism: Drosophila melanogaster
Source: Alliance of Genome Resources curated wild-type expression

The cell body of the VUM neuron is located medially in the ventral and posterior cortex region of the neuromere. Fibers from VUM neurons run tightly fasciculated dorsally towards the neuropil where they separate to form a motorneuronal projection bifurcating in the dorsal part of the anterior commissure, and an interneuronal projection bifurcating in the ventral part of the posterior commissure (Bossing and Technau, 1994). There are usually six VUM neurons per neuromere in the late embryo and larva.

Genes expressed here (24):
- btl (breathless): (embryonic stage, in situ reporter) PMID:15282154; (embryonic stage 12, in situ reporter) PMID:1325393; 1 more
- Gp150 (Gp150): (embryonic stage 15, in situ reporter) PMID:9144202; (embryonic stage 17, in situ reporter) PMID:9144202; 6 more
- zfh1 (Zn finger homeodomain 1): (embryonic stage, immunohistochemistry) PMID:1680377
- Vsx1 (Visual system homeobox 1): (embryonic stage 15, in situ reporter) PMID:12885565; (embryonic stage 14, in situ reporter) PMID:12885565; 17 more
- Dyb (Dystrobrevin): (embryonic stage, RNA in situ) PMID:15161095
- 5-HT1A (5-hydroxytryptamine (serotonin) receptor 1A): (embryonic stage 17, transcript expression) PMID:1310937; (embryonic stage 16, transcript expression) PMID:1310937
- Con (Connectin): (embryonic stage, protein expression) PMID:1505024
- pnt (pointed): (embryonic stage 12, RNA in situ) PMID:8223245; (embryonic stage 14, RNA in situ) PMID:8223245; 2 more
- per (period): (embryonic stage 16, in situ reporter) PMID:20558325; (embryonic stage 17, in situ reporter) PMID:20558325; 1 more
- Ptp99A (Protein tyrosine phosphatase 99A): (embryonic stage 17, RNA in situ) PMID:1657401; (embryonic stage 16, RNA in situ) PMID:1657401; 3 more
- wit (wishful thinking): (embryonic stage 13, immunohistochemistry) PMID:11856529
- Hem (HEM-protein): (embryonic stage 12, in situ reporter) PMID:10766742; (embryonic stage 15, RNA in situ) PMID:10766742; 7 more
- Fas1 (Fasciclin 1): (embryonic stage 12, immunohistochemistry) PMID:1638985
- Hsp23 (Heat shock protein 23): (embryonic stage 13, RNA in situ) PMID:14617383; (embryonic stage 13, in situ reporter) PMID:14617383; 1 more
- sd (scalloped): (embryonic stage 16, immunohistochemistry) PMID:23389965
- futsch (futsch): (embryonic stage 15, immunohistochemistry) PMID:10839355; (embryonic stage 13, immunohistochemistry) PMID:10839355; 3 more
- loco (locomotion defects): (embryonic stage 12, in situ reporter) PMID:8033206
- Tdc2 (Tyrosine decarboxylase 2): (adult stage, in situ reporter) PMID:20967276
- Dgk (Diacyl glycerol kinase): (embryonic stage, RNA in situ) PMID:1321433
- CaBP1 (calcium-binding protein 1): (embryonic stage 14, in situ reporter) PMID:9770267
- lbm (late bloomer): (embryonic stage 14, RNA in situ) PMID:8596956
- kek1 (kekkon 1): (embryonic stage 15, in situ reporter) PMID:8812109; (embryonic stage 14, in situ reporter) PMID:8812109; 5 more
- NetA (Netrin-A): (embryonic stage 13, RNA in situ) PMID:8780645; (embryonic stage 12, RNA in situ) PMID:8780645
- sim (single-minded): (embryonic stage, immunohistochemistry) PMID:3345560

Further genes annotated to more specific terms (30):
en tup zld MsR2 GlcAT-P exex MsR1 l(1)sc fd59A Gad1 dmrt99B vg spdo fkh Tbh sNPF CCHa1-R GluRIA CG15236 HLH3B SNF4Agamma elav VGAT sNPF-R numb
Vmat abd-A VGlut lov cas

Identifier: FBbt:00001592
Synonyms: ventral unpaired median neuron; VUM-cluster neurons
Parent terms: is a larval ventral midline neuron
Child terms with annotated genes: V neuron (1); larval VUM motor neuron (21); larval VUM interneuron (19)
